MP_ABNORMAL_GLUTAMATE_MEDIATED_RECEPTOR_CURRENTS
Mus musculus, MSigDB 2026.2.Mm, Mammalian Phenotype Ontology

change in the measured amplitude, current density or duration of response to stimulation of glutamatergic receptors

Exact source: MP:0002886

Members (54):
- Adarb1 (adenosine deaminase, RNA-specific, B1)
- Akap5 (A kinase anchor protein 5)
- Arc (activity regulated cytoskeletal-associated protein)
- Atad1 (ATPase family, AAA domain containing 1)
- Cacnb3 (calcium channel, voltage-dependent, beta 3 subunit)
- Cacng2 (calcium channel, voltage-dependent, gamma subunit 2)
- Cacng8 (calcium channel, voltage-dependent, gamma subunit 8)
- Cdc42ep4 (CDC42 effector protein 4)
- Clstn1 (calsyntenin 1)
- Dapk1 (death associated protein kinase 1)
- Dhcr7 (7-dehydrocholesterol reductase)
- Dlg4 (discs large MAGUK scaffold protein 4)
- Dlgap3 (DLG associated protein 3)
- Efna3 (ephrin A3)
- Eps8 (EGFR pathway substrate 8)
- Fabp7 (fatty acid binding protein 7, brain)
- Fosb (Fos B proto-oncogene, AP-1 transcription factor subunit)
- Gnaq (guanine nucleotide binding protein, alpha q polypeptide)
- Gpr158 (G protein-coupled receptor 158)
- Gria1 (glutamate receptor, ionotropic, AMPA1 (alpha 1))
- Gria2 (glutamate receptor, ionotropic, AMPA2 (alpha 2))
- Gria4 (glutamate receptor, ionotropic, AMPA4 (alpha 4))
- Grik1 (glutamate receptor, ionotropic, kainate 1)
- Grik2 (glutamate receptor, ionotropic, kainate 2 (beta 2))
- Grin1 (glutamate receptor, ionotropic, NMDA1 (zeta 1))
- Grin2a (glutamate receptor, ionotropic, NMDA2A (epsilon 1))
- Grin2b (glutamate receptor, ionotropic, NMDA2B (epsilon 2))
- Grin2c (glutamate receptor, ionotropic, NMDA2C (epsilon 3))
- Kalrn (kalirin, RhoGEF kinase)
- Kif17 (kinesin family member 17)
- Kif3b (kinesin family member 3B)
- Lgi1 (leucine-rich repeat LGI family, member 1)
- Lzts1 (leucine zipper, putative tumor suppressor 1)
- Mapk8ip1 (mitogen-activated protein kinase 8 interacting protein 1)
- Mapk8ip2 (mitogen-activated protein kinase 8 interacting protein 2)
- Nlgn3 (neuroligin 3)
- Pip5k1c (phosphatidylinositol-4-phosphate 5-kinase, type 1 gamma)
- Ppp1r9b (protein phosphatase 1, regulatory subunit 9B)
- Pten (phosphatase and tensin homolog)
- Rps6ka3 (ribosomal protein S6 kinase A3)
- Sardh (sarcosine dehydrogenase)
- Serpine2 (serine (or cysteine) peptidase inhibitor, clade E, member 2)
- Shank3 (SH3 and multiple ankyrin repeat domains 3)
- Shisa7 (shisa family member 7)
- Shisa9 (shisa family member 9)
- Slc17a6 (solute carrier family 17 (sodium-dependent inorganic phosphate cotransporter), member 6)
- Slc6a9 (solute carrier family 6 (neurotransmitter transporter, glycine), member 9)
- Stx1b (syntaxin 1B)
- Syngap1 (synaptic Ras GTPase activating protein 1 homolog (rat))
- Tcf4 (transcription factor 4)
- Tnfrsf1a (tumor necrosis factor receptor superfamily, member 1a)
- Tnfrsf1b (tumor necrosis factor receptor superfamily, member 1b)
- Vrk3 (vaccinia related kinase 3)
- Wasf1 (WASP family, member 1)
